Notechis scutatus scutatus: curated Gene Ontology annotations
Source: UniProt-GOA
Evidence codes: EXP inferred from experiment; IDA direct assay; ISS sequence or structural similarity

extracellular region (cellular component, GO:0005576)
- Q3HXY7 (Venom nerve growth factor 1): located in, ISS
- B5G6H5 (Notewaprin-b): located in, ISS
- Q58L94 (Venom prothrombin activator notecarin-D2): located in, IDA PMID:12403650
- P82807 (Venom prothrombin activator notecarin-D1): located in, IDA PMID:12403650
- Q3HXY5 (Venom nerve growth factor 3): located in, ISS
- P01384 (Alpha-elapitoxin-Nss2a): located in, EXP PMID:497256
- B5G6H4 (Notewaprin-a): located in, ISS
- P00607 (Basic phospholipase A2 homolog 1): located in, EXP PMID:7007039
- Q3HXY6 (Venom nerve growth factor 2): located in, ISS

venom-mediated blood coagulation (biological process, GO:0044469)
- Q58L94: involved in, IDA in interaction with taxon 9606 PMID:12403650
- P82807: involved in, IDA in interaction with taxon 9606 PMID:12403650

venom-mediated disruption of cell wall in another organism (biological process, GO:0044278)
- B5G6H5: involved in, ISS
- B5G6H4: involved in, ISS

L-amino-acid oxidase activity (molecular function, GO:0001716)
- Q4JHE2 (L-amino-acid oxidase): enables, ISS

metalloendopeptidase inhibitor activity (molecular function, GO:0008191)
- Q3HXY7: enables, ISS
- Q3HXY5: enables, ISS
- Q3HXY6: enables, ISS

serine-type endopeptidase activity (molecular function, GO:0004252)
- Q58L94: enables, IDA PMID:12403650
- P82807: enables, IDA PMID:12403650
